Organism: Homo sapiens
Source: MSigDB 2026.2.Hs, GO biological process

Members (60):
MTHFD1, UPB1, ATP2B4, HAO1, CPS1, NAGS, DAO, MTRR, PSPH, CTH, NOXRED1, GGT1, ASS1, DPYD, SRR, GAD2, GOT2, MTR, DAOA, NIT2, SEPSECS, PYCR3, FOLH1B, MTHFR, OTC,
SEPHS2, CLN3, MRI1, GLUD1, CAD, CARNS1, GLUL, SHMT1, OAT, GOT1L1, FOLH1, SEPHS1, BHMT2, PAH, ATCAY, PCBD1, PYCR2, GOT1, BHMT, ASPA, AGXT2, PYCR1, GAD1, PSAT1, AGXT,
GLS, GPT2, CBS, ALDH18A1, ASL, ASNS, SHMT2, GLUD2, PHGDH, ENSG00000274276

Set: GOBP_AMINO_ACID_BIOSYNTHETIC_PROCESS
amino acid biosynthetic process
Exact source: GO:0008652
